Compound: PD227187
Species: Homo sapiens
Database: Probes & Drugs

Targets (6):
- FFP: biochemical pActivity 5.0
- FBXO3 (F-box protein 3): biochemical pActivity 5.15
- MEN1 (menin 1): biochemical pActivity 4.4
- KMT2A (lysine methyltransferase 2A): biochemical pActivity 4.4
- GAA (alpha glucosidase): biochemical pActivity 6.8
- AMPC: biochemical pActivity 5.0
